ML308 Analog
Homo sapiens, Probes & Drugs

Targets (9):
- GAA (alpha glucosidase): biochemical pActivity 4.65
- NPSR1 (neuropeptide S receptor 1): biochemical pActivity 4.8
- PHKA2 (phosphorylase kinase regulatory subunit alpha 2): biochemical pActivity 5.45
- KDM4E (lysine demethylase 4E): biochemical pActivity 4.45
- AMPC: biochemical pActivity 5.0
- FBXO3 (F-box protein 3): biochemical pActivity 4.65
- APOBEC3G (apolipoprotein B mRNA editing enzyme catalytic subunit 3G): biochemical pActivity 5.34
- FFP: biochemical pActivity 4.55
- BLA(TEM-2): biochemical pActivity 5.52
